# positive regulation of intracellular transport

Organism: Homo sapiens
Source: Harmonizome dataset GO Biological Process Annotations
Set type: biological process
Association: gene-biological process associations from curated gene annotations
Measurement: association by literature curation

Any process that activates or increases the frequency, rate or extent of the directed movement of substances within cells. (Gene Ontology, GO_0032388)

Genes (225):
ABL1, ACSL3, ADCYAP1R1, ADORA2B, ADORA3, AKAP6, AKT1, AKT2, ANK3, ANP32B, ATP5IF1, B3GAT3, BAD, BAK1, BAMBI, BAX, BCAS3, BCL2, BCL2L11, BDKRB1, BID, BMF, BMP4, BMPR1A, C2CD5,
CAMK1, CAMK4, CAPN10, CAPN3, CASP8, CAV1, CCL19, CD19, CD27, CDC42, CDC50A, CDC50B, CDH1, CDK1, CDK5, CDK5R1, CEMIP, CEP131, CEP290, CHERP, CHP1, CHP2, CHRM1, CIB1, CNST,
CRHR1, CSF3, CXCL10, CXCL11, CXCL9, DAB2, DACT1, DMAP1, DRD1, DYNLL1, DYNLL2, E2F1, ECT2, EDA, EDAR, EDNRA, EGF, EGFR, EHD1, EHD2, EMD, ERBB4, F2, F2R, F2RL3,
FCER1A, FCER1G, FGR, FIS1, FLNA, GAB2, GAS6, GLI3, GPER1, GREM1, GSK3A, GSK3B, GZMB, HDAC3, HSP90AB1, HYAL2, ICE1, IGF1, IL12B, IL13, IL18, IL18R1, IL1B, IL23A, IL6,
IPO5, ITGB1BP1, JAK2, JUP, KANK1, KHDRBS1, KPNA1, LACRT, LEP, MAPK14, MAPK8, MAVS, MDM2, MED1, MFF, MIEF1, MIEF2, MLC1, MS4A2, MTCL1, MTMR2, MYO1C, NCBP2, NEDD4, NLRP12,
NMT1, NODAL, NPSR1, OAZ1, OAZ2, OGA, P2RX2, P2RX3, P2RX4, P2RX5, P2RX7, PARP1, PCM1, PCNT, PDCD5, PDPK1, PDZK1, PIK3R1, PIK3R2, PLA2G1B, PLCG1, PLK3, PMAIP1, PPP3CA, PPP3CB,
PPP3CC, PPP3R1, PRKACA, PTGS2, PTPN23, RAB21, RAB29, RAPGEF3, RBCK1, RBM22, RBPMS, RHOA, RIGI, SCP2, SEC16B, SEMA5A, SFN, SFRP2, SHH, SLC51B, SLC9A1, SMAD3, SMAD4, SMO, SNAPIN,
SNCA, SNX4, SORL1, SPHK1, SRI, STING1, STX18, SYK, TBC1D20, TCAF1, TCAF2, TCF7L2, TEK, TENM1, TFDP1, TGFB1, TGFB3, TGFBR1, THY1, TLR2, TLR3, TLR4, TLR7, TLR9, TNF,
TNFRSF1A, TNFSF14, TP53, TPR, TRIM28, TRIP6, TRPC1, TRPC3, UACA, UBR5, VAMP2, VAMP7, VAMP8, WNT3A, XCL1, XPO4, YWHAB, YWHAE, YWHAG, YWHAH, YWHAQ, YWHAZ, ZIC1, ZNF205, ZPR1

Link: http://amigo.geneontology.org/amigo/term/GO:0032388
